Organism: Mus musculus
Source: miEAA, GO Annotations indirect mature

microRNAs (40):
- mmu-let-7b-5p
- mmu-miR-1192
- mmu-miR-1199-5p
- mmu-miR-124-3p
- mmu-miR-1306-5p
- mmu-miR-136-5p
- mmu-miR-140-5p
- mmu-miR-148a-3p
- mmu-miR-149-5p
- mmu-miR-17-5p
- mmu-miR-1903
- mmu-miR-1971
- mmu-miR-1981-5p
- mmu-miR-19b-3p
- mmu-miR-205-5p
- mmu-miR-24-3p
- mmu-miR-26a-5p
- mmu-miR-297a-5p
- mmu-miR-299a-3p
- mmu-miR-301b-3p
- mmu-miR-3078-5p
- mmu-miR-3092-3p
- mmu-miR-3110-5p
- mmu-miR-324-3p
- mmu-miR-340-5p
- mmu-miR-34a-5p
- mmu-miR-34b-5p
- mmu-miR-362-5p
- mmu-miR-411-5p
- mmu-miR-425-5p
- mmu-miR-494-3p
- mmu-miR-495-3p
- mmu-miR-5125
- mmu-miR-541-5p
- mmu-miR-696
- mmu-miR-742-3p
- mmu-miR-758-3p
- mmu-miR-770-3p
- mmu-miR-7b-5p
- mmu-miR-9-5p

microRNA set: regulation of synaptic vesicle endocytosis (GO:1900242)
